Relations of Homo sapiens ZNF816 in curated interaction databases, through Pathway Commons

ZNF816 interacts with CENPB (IntAct/BioGRID) [PMID 28514442, 33961781]; CUL3 (BioGRID) [PMID 35563538]; DCAF1 (IntAct/BioGRID) [PMID 28514442, 33961781]; DCAF5 (IntAct/BioGRID) [PMID 28514442, 33961781]; GPALPP1 (IntAct/BioGRID) [PMID 28514442, 33961781]; LRP4 (IntAct/BioGRID) [PMID 28514442, 33961781]; NKTR (IntAct/BioGRID) [PMID 28514442, 33961781]; SMARCAD1 (IntAct/BioGRID) [PMID 28514442, 33961781]; SORL1 (IntAct/BioGRID) [PMID 28514442]; TOPORS (IntAct/BioGRID) [PMID 28514442, 33961781]; TRIM28 (BioGRID) [PMID 33961781]; TRIM37 (IntAct/BioGRID) [PMID 28514442, 33961781]; TRIM39 (IntAct/BioGRID) [PMID 28514442]; ZC3H18 (IntAct/BioGRID) [PMID 28514442, 33961781]; ZNF813 (IntAct/BioGRID) [PMID 28514442, 33961781].